Compound: AGGGWZCOULSEER-PYUWXLGESA-N
Species: Homo sapiens
Database: Probes & Drugs

Targets (8):
- CCNB1 (cyclin B1): biochemical pActivity 4.7
- CCND1 (cyclin D1): biochemical pActivity 4.68
- CCNE1 (cyclin E1): biochemical pActivity 6.16
- CCNH (cyclin H): biochemical pActivity 5.66
- CDK1 (cyclin dependent kinase 1): biochemical pActivity 4.7
- CDK2 (cyclin dependent kinase 2): biochemical pActivity 6.16
- CDK4 (cyclin dependent kinase 4): biochemical pActivity 4.68
- CDK7 (cyclin dependent kinase 7): biochemical pActivity 5.66
